Organism: Danio rerio
Source: Gene Ontology annotations
Aspect: molecular function
Evidence codes: IBA biological aspect of ancestor; IDA direct assay; IEA electronic annotation

Genes annotated directly (3):
- aqp10b (aquaporin 10b): enables, IDA PMID:20149227; IBA
- aqp7 (aquaporin 7): enables, IDA PMID:20149227
- si:dkey-183c6.7 (si:dkey-183c6.7): enables, IEA; IBA

GO term: urea transmembrane transporter activity
Enables the transfer of urea from one side of a membrane to the other. Urea is the water soluble compound H2N-CO-NH2.
Identifier: GO:0015204
Parent terms: is a transmembrane transporter activity
